Organism: Danio rerio
Source: Gene Ontology annotations
Aspect: molecular function
Evidence codes: IBA biological aspect of ancestor; IEA electronic annotation; ISS sequence or structural similarity

Genes annotated directly (1):
- slc47a2.1 (solute carrier family 47 member 2, tandem duplicate 1): enables, IEA; ISS

Genes annotated directly: enables, IBA (5):
slc25a42 slc35c1 slc35d1b slc35d3 slc35e3

Genes annotated directly: enables, IEA (9):
- si:dkey-162b23.4 (si:dkey-162b23.4)
- slc47a1 (solute carrier family 47 member 1)
- slc47a2.2 (solute carrier family 47 member 2, tandem duplicate 2)
- slc47a5 (solute carrier family 47 member 5)
- slc9a1a (solute carrier family 9 member A1a)
- slc9a2 (solute carrier family 9 member 2)
- slc9a6a (solute carrier family 9 member A6a)
- slc9a7 (solute carrier family 9 member 7)
- slc9d1 (solute carrier family 9 member D1)

Further genes annotated to more specific terms (52):
- cax2 (cation/H+ exchanger protein 2)
- clcn3
- letm1 (leucine zipper and EF-hand containing transmembrane protein 1)
- si:dkey-126h10.1 (si:dkey-126h10.1)
- si:dkey-251i10.1 (si:dkey-251i10.1)
- slc17a6a (solute carrier family 17 member 6a)
- slc17a6b (solute carrier family 17 member 6b)
- slc18a2 (solute carrier family 18 member 2)
- slc18a3a (solute carrier family 18 member 3a)
- slc18a3b (solute carrier family 18 member 3b)
- slc18b1 (solute carrier family 18 member B1)
- slc24a1 (solute carrier family 24 member 1)
- slc24a2b (solute carrier family 24 member 2b)
- slc24a3 (solute carrier family 24 member 3)
- slc24a4a (solute carrier family 24 member 4a)
- slc24a4b (solute carrier family 24 member 4b)
- slc25a17l (solute carrier family 25 member 17-like)
- slc25a1a (solute carrier family 25 member 1a)
- slc25a1b (slc25a1 solute carrier family 25 member 1b)
- slc25a23b (solute carrier family 25 member 23b)
- slc25a24 (solute carrier family 25 member 24)
- slc25a25a (solute carrier family 25 member 25a)
- slc25a25b (solute carrier family 25 member 25b)
- slc25a26 (solute carrier family 25 member 26)
- slc26a1 (solute carrier family 26 member 1)
- slc26a2 (solute carrier family 26 member 2)
- slc26a4 (solute carrier family 26 member 4)
- slc26a5 (solute carrier family 26 member 5)
- slc26a6.2 (solute carrier family 26 member 6, tandem duplicate 2)
- slc26a6l2 (solute carrier family 26 member 6, like 2)
- slc30a5 (solute carrier family 30 member 5)
- slc30a9 (solute carrier family 30 member 9)
- slc37a2 (solute carrier family 37 member 2)
- slc37a4b (solute carrier family 37 member 4b)
- slc41a1 (solute carrier family 41 member 1)
- slc4a10a (solute carrier family 4 member 10a)
- slc4a10b (solute carrier family 4 member 10b)
- slc4a11 (solute carrier family 4 member 11)
- slc4a2a (solute carrier family 4 member 2a)
- slc4a2b (solute carrier family 4 member 2b)
- slc4a3 (solute carrier family 4 member 3)
- slc4a4a (solute carrier family 4 member 4a)
- slc4a4b (solute carrier family 4 member 4b)
- slc4a5a (solute carrier family 4 member 5a)
- slc4a5b (solute carrier family 4 member 5b)
- slc4a7 (solute carrier family 4 member 7)
- slc4a8 (solute carrier family 4 member 8)
- slc7a11 (solute carrier family 7 member 11)
- slc7a6 (solute carrier family 7 member 6)
- slc8a2a (solute carrier family 8 member 2a)
- slc8a2b (solute carrier family 8 member 2b)
- slc8a3 (solute carrier family 8 member 3)

GO term: antiporter activity
Enables the active transport of a solute across a membrane by a mechanism whereby two or more species are transported in opposite directions in a tightly coupled process not directly linked to a form of energy other than chemiosmotic energy. The reaction is: solute A(out) + solute B(in) = solute A(in) + solute B(out).
Identifier: GO:0015297
Synonyms: countertransporter activity; exchange transporter activity; solute:solute antiporter activity
Parent terms: is a secondary active transmembrane transporter activity
Child terms with annotated genes: acetylcholine:proton antiporter activity (2); solute:inorganic anion antiporter activity (25); ATP:ADP antiporter activity (3); monoamine:proton antiporter activity (4); cystine:glutamate antiporter activity (1); citrate:succinate antiporter activity (2); L-lysine:L-arginine antiporter activity (1); metal cation:monoatomic cation antiporter activity (20); bicarbonate:monoatomic anion antiporter activity (9); amino acid:monoatomic cation antiporter activity (1); S-adenosyl-L-methionine:S-adenosyl-L-homocysteine antiporter activity (1)
